# GO0019907 cyclin dependent protein kinase activating kinase holoenzyme complex

Organism: Rattus norvegicus
Source: miEAA, miRWalk GO mature

microRNAs (1):
rno-miR-1-3p
